DNAJC1
Homo sapiens, miEAA, miRTarBase mature

microRNAs (3):
- hsa-let-7b-5p
- hsa-miR-124-3p
- hsa-miR-16-5p
